# NONHSAG020263

Organism: Homo sapiens
Source: miEAA, NPInter precursor

microRNAs (1):
- hsa-mir-196a-2
